# RELA fusion-positive ependymoma ORPHA:530792

Organism: Homo sapiens
Source: Enrichr library Orphanet Augmented 2021
Set type: genes associated with a disease
Resource: http://www.orphadata.org/

Genes (102):
ABCD1, ARAF, ARHGDIA, ARHGEF1, ARID5A, ARSA, ATP6V0C, BCL3, BET1L, C11orf68, CCDC97, CDK2AP2, CIB1, CRTC2, CSK, CSNK1D, CTDNEP1, CTDSP1, DNAJC4, DPP9, EHD1, ELF4, ELL, EML3, FAM174C,
FBRS, FPGS, FRMD8, GNB2, HDAC10, HSF1, IKBKG, INTS15, JOSD2, JUNB, LMF2, LRP10, MAP2K3, MAP3K11, MAPK7, MBD6, MED15, NDOR1, NFKB2, NR1H2, PCIF1, PIM3, PML, PNPLA2, PRKD2,
PRMT2IP, PRR14, RAB1B, RAB35, RABGGTA, RARA, RBCK1, REEP4, RELA, RELB, RFX1, RHOG, RNPEPL1, SBNO2, SCAMP2, SF3A2, SF3B4, SHARPIN, SHKBP1, SIRT6, SLC10A3, SNAPC2, SP2, STX4, STX5,
SYVN1, SZRD1, TBC1D10A, TBC1D25, TCIRG1, TEPSIN, TGFB1, TICAM1, TMUB1, TNIP1, TNIP2, TRABD, TRADD, TSC22D4, TYK2, UBALD1, UBALD2, ZC3H12A, ZC3H3, ZDHHC12, ZFPL1, ZFTA, ZNF408, ZNF524, ZNF628,
ZNF865, ZYX
